Organism: Gallus gallus
Source: Gene Ontology annotations
Aspect: biological process
Evidence codes: IEA electronic annotation

Genes annotated directly (2):
- TBX20 (T-box 20): involved in, IEA
- GATA4 (GATA binding protein 4): involved in, IEA

Further genes annotated to more specific terms (43):
FGF8, BMP7, BMPR2, TBX5, PROX1, HAND1, ZFPM1, SMAD6, NOTCH1, STRA6, PARVA, GJA5, MAML1, ATVR1, NOG, A0A8V0XY91, ADAMTS19, HES1, ID2, LRP2, NPHP3, ANK2, NOTCH2, JAG1, SLIT3,
BMP5, TBX2, NOS3, HEYL, TGFB2, BMP4, ZFPM2, NRP2, BMPR1A, WNT11, GATA3, SEMA3C, RBPJ, GATA6, ISL1, SOX11, NKX2-5, SLIT2

GO term: cardiac septum development
The progression of a cardiac septum over time, from its initial formation to the mature structure.
Identifier: GO:0003279
Synonyms: heart septum development
Parent terms: is a animal gross anatomical part developmental process; part of cardiac chamber development
Child terms with annotated genes: ventricular septum development (27); atrial septum development (14); cardiac septum cell differentiation (3); cardiac septum morphogenesis (37)
